Kinase: TRIO (trio Rho guanine nucleotide exchange factor)
Species: Homo sapiens
Database: KEA3, Cheng.PPI library
Content: binding partners compiled by Cheng and colleagues

Interacting proteins (11):
- ITSN2 (intersectin 2)
- PTK2 (protein tyrosine kinase 2)
- BLMH (bleomycin hydrolase)
- DISC1 (DISC1 scaffold protein)
- RHOA (ras homolog family member A)
- CDC5L (cell division cycle 5 like)
- PHLDA3 (pleckstrin homology like domain family A member 3)
- LIMS1 (LIM zinc finger domain containing 1)
- PTPRF (protein tyrosine phosphatase receptor type F)
- RAC1 (Rac family small GTPase 1)
- EXOC1 (exocyst complex component 1)
